# intermediate mesenchyme

Organism: Danio rerio
Source: Alliance of Genome Resources curated wild-type expression
Aspect: zebrafish anatomy

Genes expressed here (1):
- cd63 (CD63 molecule): (Pharyngula:Prim-25, RNA in situ)

Identifier: ZFA:0000990
Parent terms: is a trunk mesenchyme
